Organism: Mus musculus
Source: miEAA, miRPathDB GO Cellular component mature

microRNAs (2):
mmu-miR-1897-5p, mmu-miR-378b

microRNA set: organelle membrane contact site
